Organism: Homo sapiens
Source: ChEA3, literature ChIP-seq library
Content: genes bound by the factor in one published ChIP-seq study

Putative targets (1644):
A2ML1 AAAS ABCA7 ABCC9 ABCD2 ABCG1 ABHD2 ABTB2 ACAD10 ACAT1 ACIN1 ACOT9 ACOX1 ACP2 ACR ACSM2A ACTC1 ACVRL1 ACYP1 ADAM20 ADAM21 ADAMTS1 ADAMTS10 ADAMTS17 ADAMTS5
ADAT1 ADCY4 ADCY6 ADGRD1 ADGRE3 ADGRG2 ADGRG4 ADIPOR2 ADPRHL1 ADRM1 AFG3L1P AGAP2 AGBL2 AGPAT3 AHCY AIFM1 AIP AKAP10 AKAP11 AKAP3 AKAP8L AKT1 ALDH3A1 ALDH3A2 ALDH6A1
ALDOA ALDOC ALG10 ALG9 ALKBH1 ALOX12 ALPK2 ALPK3 ALX1 ALX4 AMIGO2 AMOTL1 ANAPC7 ANGPTL5 ANKFN1 ANKFY1 ANKRD11 ANKRD27 ANO8 AOC2 AP1G1 AP2A2 AP2S1 APBA2 APCDD1
APIP APLN APOD APOL3 AQP9 ARAP1 ARHGAP11A ARHGAP17 ARHGAP20 ARHGAP23 ARHGAP35 ARHGAP6 ARHGEF18 ARID2 ARID3B ARL6IP1 ARMCX5 ARNT2 ARR3 ASCL1 ASXL3 ATF7IP ATN1 ATOSA ATP2A1
ATP5MC1 ATP5MC2 ATP5MG ATP5PF ATP5PO ATP6V0D1 ATP6V1D ATP9B ATXN3 ATXN3L AURKA B3GAT1 BACE1 BAZ2A BBS4 BCL11B BCL2 BCL2L13 BCOR BCORL1 BCR BET1L BEX3 BHLHE40 BIRC2
BIRC8 BLCAP BLM BLOC1S1 BLOC1S6 BLTP2 BLVRB BMP2 BMX BPTF BRCA1 BRIP1 BSCL2 BTBD3 BTK BUB1B C1QL4 C1QTNF5 C3 CA5B CABLES1 CACNA1C CACNA1G CACNB1 CACNB3
CACNG3 CALCOCO1 CAMTA2 CAND1 CAPN3 CAPN6 CAPNS2 CAPRIN2 CAPS2 CARD14 CASC3 CASK CASKIN2 CBFA2T2 CBLL2 CBR3 CBX5 CBX8 CCBE1 CCDC34 CCDC88C CCL16 CCL17 CCL2 CCL4
CCL4L2 CCL7 CCNB1IP1 CCNB2 CCNL2 CCNT1 CCPG1 CD226 CD59 CD9 CDADC1 CDC27 CDC6 CDCA3 CDCA5 CDH13 CDH26 CDK11B CDK12 CDK16 CDK4 CDK8 CDKL5 CDKN1B CDR1
CEACAM3 CEP152 CEP164 CEP295 CES5A CETN2 CFL2 CHD3 CHD4 CHD8 CHEK1 CHEK2 CHGA CHM CHMP2A CHRDL1 CHRDL2 CHRM5 CHRNA5 CHST1 CHST14 CHST4 CHST5 CHSY1 CIAO2A
CIAO2B CIB1 CIC CIITA CITED1 CKAP4 CLASRP CLCN5 CLCN7 CLDN14 CLDN2 CLDN8 CLIC2 CLIC6 CLN6 CLUH CLUL1 CMTM2 CNDP2 CNGB1 CNOT1 CNOT3 CNTN1 CNTNAP4 COG1
COL18A1 COL4A1 COL4A2 COMMD6 COMMD9 COPS3 CPEB1 CPNE1 CRADD CRLF3 CRTC3 CRX CRY1 CRY2 CRYAB CRYBA1 CRYZL1 CSF2RA CSNK2A3 CST11 CTDNEP1 CTDSPL2 CTF2P CTPS2 CTRL
CTU1 CUL4B CYB5R3 CYFIP1 CYP2A6 CYP2A7 CYP2R1 CYP4F2 CYSLTR1 DAAM1 DCAF5 DCAF7 DCAKD DCC DCPS DCTN2 DCX DDB1 DDI1 DDT DDX10 DDX11 DDX19A DDX28 DDX39A
DDX42 DDX47 DDX55 DEFB108B DENND10P1 DENND2B DERA DET1 DGCR2 DGKH DGKZ DHODH DHPS DHRS1 DHRS7B DHRSX DHX34 DHX40 DIAPH2 DIAPH3 DIDO1 DIS3 DKC1 DLEU7 DLG2
DLG3 DLGAP5 DMD DNAAF4 DNAH10 DNAH17 DNAH2 DNAH3 DNAH9 DNAI7 DNAJA4 DNAJC17 DNAJC3 DNAJC7 DNAL4 DNASE1L1 DOCK11 DOCK9 DPAGT1 DPF3 DPH1 DPH6 DPM1 DPP8 DPY19L2
DRG1 DRP2 DSC3 DSCR9 DSTN DTNA DTX3 DUSP21 DUSP9 DUT DVL2 DYRK1B E2F1 E2F8 EDA2R EDC3 EED EEF1G EEF2 EFHC2 EFL1 EFS EGFL6 EIF1 EIF2S2
EIF3F EIF4B EIF4ENIF1 EIF6 ELK1 ELL3 ELOF1 EML2 ENOSF1 ENOX2 EP300 EP400 EPB41L1 EPB41L3 EPN3 EPS8 EPYC ERBB3 ERC1 ERCC4 ERCC5 ERG ERH ESCO1 ESD
ESPL1 ESR2 ESRRA ESRRB ESYT1 ETFA ETFB ETV2 EXD1 EXOC5 EXPH5 EXT2 F8 FAH FAM156A FAM76B FAM81A FANCB FANCI FAR1 FBF1 FBL FBXL20 FBXO22 FBXO31
FBXO33 FBXO7 FCHSD2 FDXR FFAR1 FFAR2 FGD6 FGF14 FHL1 FHOD1 FHOD3 FLCN FLT1 FMNL3 FOXA1 FOXJ1 FOXP3 FOXR2 FPR2 FPR3 FREM2 FRS2 FUNDC2 FUS FUT4
FXYD5 FXYD6 G6PD GAB2 GABARAPL3 GABRA3 GABRQ GAGE5 GAGE8 GALC GALNS GALNT18 GALNT8 GAN GANAB GART GAS2 GAS7 GATA1 GCN1 GCOM1 GDAP1L1 GDPD2 GDPD5 GEMIN4
GGA2 GGA3 GGN GGT7 GIPR GIT2 GJB6 GK GLDN GLG1 GLP2R GLRA2 GLRX5 GLS2 GMFG GNA13 GNAS GNB1L GNG2 GNPNAT1 GNPTAB GNS GOLGA8A GOLM2 GPATCH8
GPC3 GPHB5 GPI GPKOW GPR183 GPR19 GPRASP1 GPRASP2 GPRC5D GRAP2 GRIN2B GRPR GRWD1 GSC GSDMB GSG1 GTF2A1 GTF2F2 GUCY1B2 GVINP1 H1-0 H19 H2AX HBG2 HCAR1
HCCS HDAC6 HDAC7 HDAC8 HDHD2 HEPH HEPHL1 HERC1 HERC2 HERPUD1 HES7 HEXIM2 HHIPL1 HIGD1B HIPK3 HIPK4 HMBS HNF1B HNF4A HNRNPC HNRNPL HNRNPM HNRNPUL1 HNRNPUL2 HOMEZ
HORMAD2 HOXB2 HOXB6 HOXC13 HOXC9 HPS4 HPX HSD17B12 HSP90AA1 HSP90B1 HSPH1 HTR3A HYOU1 ICAM1 IDH3B IFT140 IFT81 IGBP1 IGF1 IGF1R IGFBP6 IGHG1 IGLC1 IGLC2 IGLV4-3
IGLV6-57 IGSF9B IKZF4 IL10 IL16 IL18 IL1RAPL1 IL1RAPL2 IL4I1 IMP3 IMPA2 INE1 ING4 INO80 IRAG2 IRF3 IRF4 ISL2 ISOC2 ITGA11 ITGBL1 ITM2A JAG1 JAM2 JAM3
JAML JMJD6 JOSD1 JPH3 JUP KANK2 KANSL1 KAT14 KAT5 KAT7 KATNAL1 KBTBD6 KCNA1 KCNA5 KCNAB3 KCNC1 KCNC2 KCNE1 KCNE3 KCNE5 KCNJ1 KCNJ15 KCNJ16 KCNJ4 KCNJ8
KCNK10 KCNQ1DN KCTD10 KDM2B KDM4D KDM5A KDM6A KDM6B KIAA0753 KIF18A KIF22 KIF2B KIF5A KITLG KLF2 KLF5 KLF8 KLHDC2 KLHL28 KLHL4 KLK13 KLK4 KLRA1P KMT2B KMT5B
KNL1 KRABD4 KRAS KRR1 KRT12 KRT2 KRT28 KRT31 KRT32 KRT34 KRT36 KRT38 KRTAP1-3 KRTAP10-12 KRTAP10-3 KRTAP11-1 KRTAP13-1 KRTAP19-4 KRTAP3-1 KRTAP4-11 KRTAP4-4 KRTAP4-8 KRTAP6-1 KRTAP6-3 KRTAP9-3
KRTAP9-4 KSR2 L1CAM L3MBTL1 L3MBTL4 LACRT LCP1 LENG1 LENG9 LETMD1 LGALS13 LGALS14 LGALS4 LGI4 LGR4 LHFPL1 LHX5 LIG1 LILRB4 LIMK2 LINC00052 LINS1 LIPC LLGL2 LMAN1L
LMBR1L LMO1 LMO2 LMO3 LPO LPXN LRFN5 LRIG3 LRP1 LRP6 LRRC57 LRRK1 LRTOMT LTA4H LTBP4 LUZP2 LUZP4 LYPD5 LYVE1 M6PR MADD MAFB MAGEB2 MAGEB4 MAGEE2
MAGEH1 MAML2 MAN2B1 MANSC1 MAP1S MAP2K6 MAP3K12 MAP3K15 MAP4K1 MAP6 MAPK4 MAPK7 MAPRE1 MAPRE2 MAPT MARCHF10 MARK2 MATK MB MBNL3 MBP MBTPS2 MCTP2 MECP2 MED12
MED14 MED15 MED16 MED17 MED19 MED31 MED6 MED9 MEG3 MEIS2 MESP1 METRNL METTL3 METTL4 MGA MGST1 MIA MIA2 MICAL2 MICAL3 MICU2 MID1 MID1IP1 MINDY2 MIPEP
MLLT1 MLLT6 MLXIP MMP1 MMP28 MN1 MNAT1 MNS1 MNT MOAP1 MON1B MORC2 MPPE1 MPZL2 MRE11 MRGPRX4 MRM1 MRPL10 MRPL17 MRPL21 MRPL27 MRPL45 MRPL48 MRPL51 MRTFB
MS4A10 MS4A5 MS4A7 MSI2 MSRB3 MT1B MTA2 MTCL1 MTCP1 MTHFS MTMR1 MTMR2 MTMR4 MTMR8 MTNR1B MUC15 MUC16 MUC2 MUC6 MXRA5 MYH10 MYH6 MYH9 MYO18A MYO19
MYO5B MYO9A MYOCD NAB2 NAE1 NAGA NAGLU NANP NAP1L2 NAP1L3 NAPG NAT9 NAV2 NAV3 NCF4 NCOA6 NCOR1 NDEL1 NDP NDUFAF1 NDUFB11 NDUFV2 NECAB2 NECAP1 NEDD1
NEDD4 NEDD4L NEFH NETO1 NETO2 NEUROD4 NF1 NFAT5 NFIX NFRKB NGRN NHS NKRF NLGN3 NLRP11 NLRP2 NONO NOP2 NOS1 NPAS3 NPAS4 NPAT NPC2 NQO1 NR0B1
NR1D1 NR1H4 NRGN NRL NRXN2 NRXN3 NTAN1 NTF3 NTF4 NTHL1 NTN4 NTRK3 NTS NUDT10 NUDT21 NUDT4 NUMA1 NUP50 NUP85 NUP98 NXF1 NXF4 NXN NXPE1 NXPE4
NXT1 NXT2 NYX OAS3 OGT OLFML1 ONECUT2 OR10A2 OR10A5 OR10A7 OR10AD1 OR10H1 OR10S1 OR11G2 OR13H1 OR1G1 OR1S2 OR2AG1 OR2AG2 OR2C1 OR2D3 OR2Z1 OR3A4P OR4A15 OR4B1
OR4C15 OR4C3 OR4C6 OR4D1 OR4D11 OR4D6 OR4F6 OR4K1 OR4K15 OR4M2 OR4X2 OR51B4 OR51B5 OR51D1 OR51F1 OR51F2 OR51I1 OR51I2 OR51M1 OR51T1 OR51V1 OR52A1 OR52B2 OR52D1 OR52E2
OR52M1 OR52N1 OR56A3 OR56B4 OR5A1 OR5AK2 OR5AU1 OR5E1P OR5M1 OR5M11 OR5P2 OR6C2 OR6C4 OR6C74 OR6X1 OR7A10 OR7A17 OR7C2 OR7E18P OR7E19P OR7G1 OR8A1 OR8B4 OR8D1 OR8D2
OR8H2 OR8H3 OR8I2 OR8S1 OR8U3 OR9Q1 OR9Q2 OSBP2 OSBPL1A OSGEP OTOP3 OTUD5 OTX2 OXGR1 PA2G4 PAF1 PAK5 PAN2 PAPOLA PARD6B PAWR PAX1 PAX9 PC PCDH11X
PCDH17 PCDH19 PCDH8 PCGF2 PCNA PCNX1 PCTP PCYT1B PDE1B PDE3A PDHA1 PDK3 PDZD11 PDZRN4 PEG3 PELI2 PELP1 PER1 PEX16 PFKFB1 PFKM PGAP3 PHAF1 PHB2 PHC1
PHF12 PHF21A PHF5A PHF6 PHKA1 PHKA2 PHLDA1 PHLDB1 PHLPP1 PICALM PIGA PIK3R2 PIN4 PIR PITPNB PIWIL1 PJA1 PKD1L3 PKNOX2 PLA2G15 PLCB1 PLCB4 PLCG1 PLCZ1 PLEKHG2
PLIN1 PLP1 PLXDC1 PMEL PMFBP1 PNCK PNKP PNPO POFUT2 POLA1 POLA2 POLD3 POLDIP3 POLE POLE2 POLG POLI POLR3K POMT2 POP4 PPARA PPIB PPM1D PPP1R13L PPP1R16B
PPP1R1B PPP1R2C PPP2R1A PPP2R3B PPP2R5C PPP2R5E PPP4R4 PPP6R3 PRCP PRDM10 PRDM15 PRDX2 PRDX4 PRG2 PRH1 PRH2 PRKAB1 PRKAG1 PRKCG PRKCH PRKY PRMT5 PRND PRPF19 PRPS1
PRR12 PRR4 PRRG3 PRTG PSMC3 PSMC4 PSMC6 PSMD3 PSMF1 PSMG1 PTGER2 PTGR2 PTMS PTPRB PTPRM PTPRS PWP2 PWWP3B PYM1 QRICH2 RAB1B RAB27A RAB30 RAB31 RAB38
RAB3D RAB5B RAB5C RAB8A RABAC1 RAD51D RALBP1 RAN RAP2A RAP2C RARG RASD1 RASGRP1 RASGRP4 RAX RBBP9 RBL1 RBM11 RBM14 RBM23 RBM25 RBM39 RBM4B RBMX RCBTB1
RCBTB2 RCE1 RCVRN RDX RECQL RECQL5 RFC3 RFC5 RFX4 RFX7 RGS9 RHOF RIC3 RIC8B RIPK4 RIT2 RLIM RNASE4 RNASE7 RNF111 RNF121 RNF157 RNF169 RNF26 RNF34
RNF41 RNF43 RNF6 RNPS1 ROBO3 RORA RP2 RPA4 RPGR RPL17 RPL18A RPL21 RPL26 RPL3 RPL38 RPL39 RPL41 RPLP1 RPS13 RPS16 RPS17 RPS2 RPS25 RPS27L RPUSD4
RRBP1 RRM1 RRP8 RSPH14 RTN1 RTTN RUNX1 RXYLT1 SACK1E SACS SAMD14 SAP18 SART3 SATL1 SAV1 SAXO6 SBF2 SBNO1 SCAF4 SCAMP5 SCARF1 SCGB2A2 SCML1 SCN4B SCN8A
SCO1 SCPEP1 SDC4 SDCBP2 SEC11A SEC14L1 SEC14L2 SELPLG SENP1 SEPHS2 SERF2 SERPINA11 SERPINA5 SERPINA7 SERPINB13 SERPINB7 SF3A1 SF3B2 SFI1 SFSWAP SGSH SGTA SH3GL1 SHANK1 SHCBP1
SHF SHKBP1 SIK2 SIN3A SIRPB1 SIRPB2 SIRT2 SIRT3 SIX6 SKA2 SKAP1 SLC12A6 SLC14A2 SLC1A2 SLC22A17 SLC23A2 SLC25A14 SLC25A18 SLC27A2 SLC2A10 SLC2A13 SLC2A14 SLC2A4 SLC35A2 SLC35H1
SLC37A2 SLC37A4 SLC38A1 SLC38A2 SLC38A5 SLC3A2 SLC41A2 SLC43A1 SLC6A13 SLC6A14 SLC6A4 SLC6A5 SLC7A1 SLC7A8 SLC8A3 SLC9A6 SLITRK4 SLITRK5 SLX4 SMAD4 SMAD9 SMARCD2 SMC1A SMOX SMPD3
SMPX SMS SMTN SNAP25 SNAP29 SNAPC1 SNRNP70 SNRPF SNRPN SNU13 SNW1 SNX12 SNX19 SNX5 SOX5 SP1 SPAG7 SPAG9 SPATA13 SPATA20 SPG7 SPIRE1 SPRED1 SPRY3 SPTLC2
SQOR SRP14 SRPRA SRRM2 SRSF1 SRSF2 SRXN1 SSH1 SSH2 SSRP1 SSTR2 ST8SIA2 STAB2 STAC3 STAG2 STARD13 STARD5 STARD6 STAT2 STK24 STK33 STOML1 STRN4 STT3A STX10
STX16 STX5 SUGP2 SULF2 SUOX SUPT4H1 SUZ12P1 SV2B SYCP2 SYNE2 SYNJ1 SYT13 SYT16 SYTL2 SYTL4 TAF1 TAF10 TAF1D TAFA2 TAFA5 TANC2 TAOK2 TARS3 TBC1D15 TBC1D21
TBCD TBK1 TBX3 TBX5 TC2N TCEAL1 TCEAL8 TCF15 TCF20 TCL1B TCP10L TDG TDRD9 TEAD2 TEAD4 TEKT3 TEP1 TEX101 TEX2 TEX9 TFDP1 TGFB3 TGM1 TGM2 TGM3
TGM5 TGM7 THAP10 THAP12 THBS1 TIAM1 TIMELESS TIMM17B TIMM22 TIMM50 TIMM8B TIMM9 TINF2 TK1 TK2 TLCD1 TLR7 TM2D3 TM7SF3 TM9SF1 TM9SF2 TMC3 TMCC3 TMCO5A TMED8
TMEM100 TMEM102 TMEM106C TMEM107 TMEM31 TMEM62 TMEM88 TMEM9B TMPO TMPRSS3 TMSB15A TMX4 TNFRSF19 TNFRSF1A TNPO2 TNRC6C TOB1 TOP3A TOX3 TP53 TP53BP1 TPM1 TPP2 TRA TRAPPC2
TRAPPC6A TRAPPC8 TRAV20 TRHDE TRIM3 TRIM37 TRIM6 TRIM68 TRIP11 TRMT5 TRO TRPC4 TRPC5 TRPM1 TRPM7 TSC22D1 TSFM TSG101 TSHR TSHZ1 TSHZ2 TSHZ3 TSLIG3B TSPAN3 TSPYL2
TSR1 TSSC4 TSSK4 TTC17 TTC23 TUB TUBA8 TUBGCP5 TUBGCP6 TUFM TULP3 TVP23B TWF1 TXN2 TXNDC11 TXNDC16 TXNDC2 TXNL4B TXNRD1 U2AF1L4 UACA UBA1 UBB UBC UBE2C
UBE2E4P UBE2S UBE2Z UBL3 UBL7 UCHL3 UFD1 UGGT2 UMOD UMODL1 UNC79 UPF3B UQCRC2 USH1C USP12 USP14 USP18 USP30 USP31 USP36 USP43 USP51 USPL1 UXT VAC14
VAMP7 VAPA VCF1 VDR VEGFD VKORC1 VPS29 VPS35 VPS4B VRK1 VRK3 VSIG1 VSIG2 VSIG4 VTN VWF WARS1 WAS WBP11 WDR44 WDR59 WFDC6 WIPI1 WNK1 WNK3
WNT11 WNT5B WSB2 WWOX WWP2 XBP1 XRCC1 XRN2 XRRA1 YES1 YLPM1 YWHAH YY2 ZBTB44 ZC3H12C ZC3H13 ZCCHC14 ZCCHC2 ZDHHC13 ZFC3H1 ZFHX2 ZFHX3 ZFP1 ZFP36L1 ZIM2
ZMAT1 ZMAT5 ZMYM3 ZMYND8 ZNF132 ZNF133 ZNF135 ZNF140 ZNF154 ZNF175 ZNF18 ZNF180 ZNF182 ZNF185 ZNF19 ZNF20 ZNF215 ZNF224 ZNF226 ZNF227 ZNF23 ZNF236 ZNF24 ZNF264 ZNF28
ZNF280B ZNF287 ZNF331 ZNF334 ZNF335 ZNF341 ZNF345 ZNF384 ZNF397 ZNF41 ZNF417 ZNF420 ZNF423 ZNF45 ZNF48 ZNF516 ZNF521 ZNF527 ZNF528 ZNF530 ZNF548 ZNF551 ZNF558 ZNF567 ZNF569
ZNF574 ZNF577 ZNF585A ZNF587 ZNF609 ZNF610 ZNF667 ZNF668 ZNF75D ZNF81 ZNF83 ZNF875 ZNHIT2 ZNRF3 ZRSR2 ZSCAN2 ZSCAN29 ZSCAN5A ZZEF1

Experiment (factor, PMID, method, cell type, species): E2F1 17053090 CHIPCHIP MCF7 HUMAN
